Kennedy's disease
Homo sapiens, Enrichr library Jensen DISEASES

Set type: genes associated with a disease
Resource: http://diseases.jensenlab.org/

Genes (14):
AR AFF2 PNPLA4 CREBBP NOP56 ACTR1A NOP58 DNAJB1 DNAJA1 HTT MIR298 ATXN3 RBM14 LYVE1
